Organism: Mus musculus
Source: NCI-Nature Pathway Interaction Database, Enrichment Map gene sets
Note: members projected from human orthologs

Genes (37):
- Alox12b (arachidonate 12-lipoxygenase, 12R type)
- Ccl12 (C-C motif chemokine ligand 12)
- Cd3e (CD3 antigen, epsilon polypeptide)
- Cd4 (CD4 antigen)
- Cxcl3 (C-X-C motif chemokine ligand 3)
- Cxcl9 (C-X-C motif chemokine ligand 9)
- Ifng (interferon gamma)
- Il12b (interleukin 12b)
- Il12rb1 (interleukin 12 receptor, beta 1)
- Il17a (interleukin 17A)
- Il17f (interleukin 17F)
- Il18 (interleukin 18)
- Il18r1 (interleukin 18 receptor 1)
- Il18rap (interleukin 18 receptor accessory protein)
- Il19 (interleukin 19)
- Il1b (interleukin 1 beta)
- Il2 (interleukin 2)
- Il23a (interleukin 23, alpha subunit p19)
- Il23r (interleukin 23 receptor)
- Il24 (interleukin 24)
- Il6 (interleukin 6)
- Itga3 (integrin alpha 3)
- Jak2 (Janus kinase 2)
- Mpo (myeloperoxidase)
- Nfkb1 (nuclear factor of kappa light polypeptide gene enhancer in B cells 1, p105)
- Nfkbia (nuclear factor of kappa light polypeptide gene enhancer in B cells inhibitor, alpha)
- Nos2 (nitric oxide synthase 2, inducible)
- Pik3ca (phosphatidylinositol-4,5-bisphosphate 3-kinase catalytic subunit alpha)
- Pik3r1 (phosphoinositide-3-kinase regulatory subunit 1)
- Rela (Rela proto-oncogene, NFKB subunit)
- Socs3 (suppressor of cytokine signaling 3)
- Stat1 (signal transducer and activator of transcription 1)
- Stat3 (signal transducer and activator of transcription 3)
- Stat4 (signal transducer and activator of transcription 4)
- Stat5a (signal transducer and activator of transcription 5A)
- Tnf (tumor necrosis factor)
- Tyk2 (tyrosine kinase 2)

Pathway: IL23-mediated signaling events
